interleukin-1 signaling pathway
Homo sapiens, Rat Genome Database Pathway Ontology annotations

Interleukin-1 signaling, primarily via interleukin-1beta, plays important roles in innate and adaptive immune responses. Binding of the processed cytokine to its receptor allows for the recruitment of several accessory and adaptor proteins leading to the activation of NF-kappaB and MAPK signaling cascades. A natural receptor antagonist and a decoy receptor act as regulators of interleukin-1alpha and beta.

Identifier: PW:0000883
Parent terms: is a interleukin-1 family mediated signaling pathway; is a pro-inflammatory cytokine mediated pathway
Evidence codes: EXP inferred from experiment; ISO sequence orthology; TAS traceable author statement

Genes annotated directly (29):
- AIM2 (absent in melanoma 2): TAS PMID:20303873
- CARD8 (caspase recruitment domain family member 8): TAS PMID:19302047
- CASP1 (caspase 1): EXP from PID; TAS PMID:19302047; TAS PMID:20303873
- CASP5 (caspase 5): TAS PMID:20303873
- IL1A (interleukin 1 alpha): EXP from PID; TAS PMID:20081871
- IL1B (interleukin 1 beta): EXP from PID; TAS PMID:20081871
- IL1R1 (interleukin 1 receptor type 1): EXP from PID; TAS PMID:20081871; ISO PMID:20967881
- IL1R2 (interleukin 1 receptor type 2): EXP from PID; TAS PMID:20081871
- IL1RAP (interleukin 1 receptor accessory protein): TAS PMID:20081871
- IL1RN (interleukin 1 receptor antagonist): EXP from PID; TAS PMID:20081871
- IRAK1 (interleukin 1 receptor associated kinase 1): EXP from PID; TAS PMID:18535784; TAS PMID:20086235
- IRAK2 (interleukin 1 receptor associated kinase 2): TAS PMID:20086235
- IRAK4 (interleukin 1 receptor associated kinase 4): EXP from PID; TAS PMID:18535784; TAS PMID:20086235
- MAP3K7 (mitogen-activated protein kinase kinase kinase 7): EXP from PID; TAS PMID:18535784; TAS PMID:20086235
- MYD88 (MYD88 innate immune signal transduction adaptor): EXP from PID; TAS PMID:18535784; TAS PMID:20086235
- NLRP1 (NLR family pyrin domain containing 1): TAS PMID:20303873
- NLRP3 (NLR family pyrin domain containing 3): TAS PMID:19302047; TAS PMID:20303873
- PELI1 (pellino E3 ubiquitin protein ligase 1): TAS PMID:20086235
- PELI2 (pellino E3 ubiquitin protein ligase family member 2): TAS PMID:20086235
- PELI3 (pellino E3 ubiquitin protein ligase family member 3): TAS PMID:20086235
- PYCARD (PYD and CARD domain containing): TAS PMID:19302047; TAS PMID:20303873
- SIGIRR (single Ig and TIR domain containing): TAS PMID:20081871
- TAB1 (TGF-beta activated kinase 1 (MAP3K7) binding protein 1): EXP from PID; TAS PMID:18535784; TAS PMID:20086235
- TAB2 (TGF-beta activated kinase 1 (MAP3K7) binding protein 2): EXP from PID; TAS PMID:18535784; TAS PMID:20086235
- TAB3 (TGF-beta activated kinase 1 (MAP3K7) binding protein 3): TAS PMID:18535784
- TOLLIP (toll interacting protein): EXP from PID; TAS PMID:18535784
- TRAF6 (TNF receptor associated factor 6): EXP from PID; TAS PMID:18535784; TAS PMID:20086235; 1 more
- UBE2N (ubiquitin conjugating enzyme E2 N): EXP from PID; TAS PMID:18535784; TAS PMID:20086235
- UBE2V1 (ubiquitin conjugating enzyme E2 V1): EXP from PID; TAS PMID:18535784; TAS PMID:20086235

Genes annotated directly: EXP from PID (18):
PIK3R1, PRKCI, NFKB1, PIK3CA, CHUK, IKBKB, PRKCZ, TMED7-TICAM2, RELA, MAP2K6, TICAM2, IRAK3, MAP3K3, SQSTM1, MAPK8, ERC1, JUN, IKBKG
